Dentin dysplasia type I ORPHA:99789
Homo sapiens, Enrichr library Orphanet Augmented 2021

Set type: genes associated with a disease
Resource: http://www.orphadata.org/

Genes (103):
- LCOR (ligand dependent nuclear receptor corepressor)
- DNAH3 (dynein axonemal heavy chain 3)
- CFAP69 (cilia and flagella associated protein 69)
- SCAF11 (SR-related CTD associated factor 11)
- SPATA6L (spermatogenesis associated 6 like)
- CA13 (carbonic anhydrase 13)
- RSPH3 (radial spoke head 3)
- TMPRSS11D (transmembrane serine protease 11D)
- ACAP2 (ArfGAP with coiled-coil, ankyrin repeat and PH domains 2)
- EFHC1 (EF-hand domain containing 1)
- RGSL1 (regulator of G protein signaling like 1)
- FRK (fyn related Src family tyrosine kinase)
- EFCAB6 (EF-hand calcium binding domain 6)
- ATP10B (ATPase phospholipid transporting 10B (putative))
- PCSK5 (proprotein convertase subtilisin/kexin type 5)
- KCTD18 (potassium channel tetramerization domain containing 18)
- EYS (EGF-like photoreceptor maintenance factor)
- CYB5R4 (cytochrome b5 reductase 4)
- SPTLC3 (serine palmitoyltransferase long chain base subunit 3)
- DCDC1 (doublecortin domain containing 1)
- TBC1D32 (TBC1 domain family member 32)
- CCDC91 (coiled-coil domain containing 91)
- SSUH2 (ssu-2 homolog)
- TXNDC8 (thioredoxin domain containing 8)
- EPPIN (epididymal peptidase inhibitor)
- USP8 (ubiquitin specific peptidase 8)
- ADAM32 (ADAM metallopeptidase domain 32)
- ULK4 (unc-51 like kinase 4)
- DNAH7 (dynein axonemal heavy chain 7)
- CCDC186 (coiled-coil domain containing 186)
- FABP2 (fatty acid binding protein 2)
- BROX (BRO1 domain and CAAX motif containing)
- MROH9 (maestro heat like repeat family member 9)
- ZNF780A (zinc finger protein 780A)
- CCDC148 (coiled-coil domain containing 148)
- CDKL1 (cyclin dependent kinase like 1)
- CLN5 (CLN5 lysosomal BMP synthase)
- XRN1 (5'-3' exoribonuclease 1)
- ECT2L (epithelial cell transforming 2 like)
- FMO5 (flavin containing dimethylaniline monoxygenase 5)
- SLC35A3 (solute carrier family 35 member A3)
- CCDC30 (coiled-coil domain containing 30)
- KIF27 (kinesin family member 27)
- GDAP2 (ganglioside induced differentiation associated protein 2)
- SMAD2 (SMAD family member 2)
- FBXO15 (F-box protein 15)
- SLC14A2 (solute carrier family 14 member 2)
- CCDC125 (coiled-coil domain containing 125)
- TRIP11 (thyroid hormone receptor interactor 11)
- MACC1 (MET transcriptional regulator MACC1)
- TUT7 (terminal uridylyl transferase 7)
- CEP162 (centrosomal protein 162)
- DNAI4 (dynein axonemal intermediate chain 4)
- ALG11 (ALG11 alpha-1,2-mannosyltransferase)
- MIA2 (MIA SH3 domain ER export factor 2)
- ZNF675 (zinc finger protein 675)
- ABCA13 (ATP binding cassette subfamily A member 13)
- INTS6 (integrator complex subunit 6)
- TMPRSS4 (transmembrane serine protease 4)
- FLACC1 (flagellum associated containing coiled-coil domains 1)
- KIAA2012 (KIAA2012)
- ZNF564 (zinc finger protein 564)
- SPATA17 (spermatogenesis associated 17)
- MORC3 (MORC family CW-type zinc finger 3)
- TMCO5A (transmembrane and coiled-coil domains 5A)
- STAM2 (signal transducing adaptor molecule 2)
- ZNF430 (zinc finger protein 430)
- RP1 (RP1 axonemal microtubule associated)
- CCDC122 (coiled-coil domain containing 122)
- SCYL3 (SCY1 like pseudokinase 3)
- TET2 (tet methylcytosine dioxygenase 2)
- DNAH12 (dynein axonemal heavy chain 12)
- PPP4R3B (protein phosphatase 4 regulatory subunit 3B)
- MCM9 (minichromosome maintenance 9 homologous recombination repair factor)
- POC1B (POC1 centriolar protein B)
- VPS13B (vacuolar protein sorting 13 homolog B)
- KRABD5 (KRAB domain containing 5)
- CHP2 (calcineurin like EF-hand protein 2)
- TEX9 (testis expressed 9)
- EFCAB5 (EF-hand calcium binding domain 5)
- ERN2 (endoplasmic reticulum to nucleus signaling 2)
- DSPP (dentin sialophosphoprotein)
- RASSF6 (Ras association domain family member 6)
- GCC2 (GRIP and coiled-coil domain containing 2)
- PGBD2 (piggyBac transposable element derived 2)
- ADGRF1 (adhesion G protein-coupled receptor F1)
- DENND4C (DENN domain containing 4C)
- AP002962
- TPRXL (tetrapeptide repeat homeobox like (pseudogene))
- NEK5 (NIMA related kinase 5)
- CATSPERB (catsper channel auxiliary subunit beta)
- SLC30A7 (solute carrier family 30 member 7)
- ZNF440 (zinc finger protein 440)
- DCLRE1C (DNA cross-link repair 1C)
- TMEM236 (transmembrane protein 236)
- ANKUB1 (ankyrin repeat and ubiquitin domain containing 1)
- VPS4B (vacuolar protein sorting 4 homolog B)
- TMF1 (TATA element modulatory factor 1)
- REXO1L1P (REXO1 like 1, pseudogene)
- AK9 (adenylate kinase 9)
- THAP6 (THAP domain containing 6)
- FMO6P (flavin containing dimethylaniline monoxygenase 6, pseudogene)
- AKAP9 (A-kinase anchoring protein 9)
